Gene class: Adrenal gland - Fibroblasts (cell type enriched in tissue)
Species: Homo sapiens
Database: Human Protein Atlas

Genes (345):
LOXL4, KCNT2, NEGR1, LAMB1, NEURL1B, KITLG, MYO9A, A2M, EFEMP2, ANKRD6, SVEP1, PROS1, STON1, PCDHB4, EHBP1, NRP1, ISLR, PLA2R1, CRACD, PHLDB1, HHIPL1, MAP1B, TIMP2, PLEKHA6, LRP1,
PARD3B, RRAS, GLI1, PCDH9, PLEKHG3, DSEL, CFH, SCARF2, ANG, KLF12, RASSF2, POGLUT3, CRIM1, SPON2, SUSD2, OLAH, FNDC1, PDE1A, FBLN5, EPB41L2, NYNRIN, FCHSD2, MYL3, ECM1, ZBTB47,
DNAJC22, SFRP1, MGAT3, TWSG1, EBF1, CCDC80, SNAI2, SYDE1, CERCAM, EML1, LPAR1, FZD7, PCDHB7, SPARCL1, ASPN, NCKIPSD, CAVIN1, PCDHA12, COL6A3, TTC7B, SLIT3, TACC1, GLT8D2, CYP1B1, ENDOD1,
PCDH10, ENPP1, PCDH18, FREM1, C6, PDCD1LG2, GSN, TWIST2, GASK1A, MMP2, ADAMTSL3, MICAL2, HDGFL3, PCDHA10, TMEM131L, ANXA11, PDGFRA, FHL5, RBMS3, AMOTL2, TCEAL4, SEPTIN8, PDLIM2, ITGA8, SH3D19,
SETBP1, PXDN, FOXD2, IGFBP7, ZNF423, COL14A1, ZFPM2, SESTD1, CCDC68, ADARB1, LHFPL6, NFASC, ARHGAP19, FOXD1, TMTC1, ITGBL1, OLFML1, PCNP, SLC35B3, FMO3, VASN, MARVELD1, GPR161, IL16, RC3H2,
BNC2, ANGPTL2, ARHGAP10, EXOSC10, CD81, FOXC2, SYTL4, GOLIM4, COLEC11, NPY1R, CYSLTR1, ARRB1, SLC2A10, PLCXD3, GPX8, SRPX2, FILIP1L, NTAN1, PTCH1, FOXO3, KCNS2, ARHGAP44, RNASE4, METTL24, SLC16A4,
AKT3, DOCK1, SSBP2, B3GLCT, KDELR3, C1QTNF7, ADCY3, EDNRB, SERPINF1, LRIG3, LTBP1, MYADM, SEPTIN11, FZD1, ENPEP, COL8A2, RASGRP2, ANKRD35, LTBP2, COL5A3, HGF, PRELP, FBLIM1, NR3C1, OMD,
TMEM200B, NDE1, LAMA2, ECM2, TRIL, PDGFRB, CCNI, NR2F2, STXBP4, ADD3, ANGPT1, EVC2, ADGRA2, TNS1, CHST7, NRIP2, PLA2G4A, LTBP4, CBLN4, DENND2A, TFDP1, ARHGEF17, PRICKLE2, ATF7, NCK2,
PAPLN, KRCC1, CTSK, ANKH, SCUBE2, RXFP1, TLE2, NGFR, KCNIP3, MFGE8, CHST14, TMEM119, OLFML3, STARD3NL, AHNAK, SMOC2, MAMDC2, TRAM2, LMO4, HEYL, TIMP4, MMGT1, ADRA1B, TMEM132C, COL1A2,
CHST15, CLDN11, SCN7A, C7, CD302, CDON, PYGM, RGMA, CDH11, RGS7BP, MGP, PPP1R12A, MAP7D3, PCDHGA2, PTPN9, FEZ1, MINDY4, JCAD, PCOLCE2, NPY5R, PTEN, GAS1, ZCCHC24, TCF21, SSC5D,
EEPD1, GGT1, PTGER4, SKI, LOXL1, NIN, HTRA1, KLF9, MXRA8, NCALD, TBX18, GUCY1A1, GPX3, LIFR, PHF2, FZD8, COL6A1, DACT1, ERBB2, ABCA6, CALD1, CYTH3, NR2F1, CLEC3B, HRC,
ADGRE5, B3GNT9, PARM1, FIBIN, EPS8, TSHZ3, PSIP1, ITGA11, SPON1, ATP8B2, RNF180, FBLN1, FKBP7, COL6A2, FMOD, INMT, AEBP1, RECK, MOXD1, EFEMP1, DSE, ADH1B, GGT5, EMILIN1, CTDSPL,
PIK3R1, LOX, COL12A1, HMCN1, CD248, KCTD9, ANGPTL7, TJP1, ASAP2, COL4A4, MUSK, GPC3, TPBG, CDK15, PARVA, CPS1, ART4, ENOX1, LRIG1, BOC, PRICKLE1, NID1, MPZL1, MATN2, LUM,
BGN, CHRDL1, ARHGAP42, DCN, USP53, MRC2, GRIN2D, SERPING1, GUCY1A2, CALHM5, ADAMTSL2, ASPA, F2R, PEAR1, SORCS2, AFF2, RAPH1, ADGRG2, PLEKHA2, MYH10
